Set: positive regulation of steroid metabolic process
Species: Homo sapiens
Database: Harmonizome dataset GO Biological Process Annotations
Description: Any process that activates or increases the frequency, rate or extent of the chemical reactions and pathways involving steroids. (Gene Ontology, GO_0045940)
Link: http://amigo.geneontology.org/amigo/term/GO:0045940
Set type: biological process
Association: gene-biological process associations from curated gene annotations
Measurement: association by literature curation

Genes (22):
- SREBF1 (sterol regulatory element binding transcription factor 1)
- IGF2 (insulin like growth factor 2)
- AGTR1 (angiotensin II receptor type 1)
- POR (cytochrome p450 oxidoreductase)
- APOA5 (apolipoprotein A5)
- PRKAA1 (protein kinase AMP-activated catalytic subunit alpha 1)
- LDLRAP1 (low density lipoprotein receptor adaptor protein 1)
- APOA1 (apolipoprotein A1)
- IL1B (interleukin 1 beta)
- IGF1R (insulin like growth factor 1 receptor)
- APOE (apolipoprotein E)
- IFNG (interferon gamma)
- BMP6 (bone morphogenetic protein 6)
- NR1D1 (nuclear receptor subfamily 1 group D member 1)
- APOA2 (apolipoprotein A2)
- ABCG1 (ATP binding cassette subfamily G member 1)
- TNF (tumor necrosis factor)
- CYP17A1 (cytochrome P450 family 17 subfamily A member 1)
- WNT4 (Wnt family member 4)
- FGF1 (fibroblast growth factor 1)
- APOC1 (apolipoprotein C1)
- AGT (angiotensinogen)
